TFAP4 (transcription factor AP-4)
Homo sapiens, ChEA3 tissue library, innate immunity

Content: genes co-expressed with the factor in samples of this tissue

Co-expressed genes (300):
MCF2L2, RP11-111M22.2, ZNF891, ZNF26, MMS22L, FBXL18, ZNF70, PCDHB1, FAM228B, KIR3DX1, CYP3A5, MGAT4C, HSD17B2, NOS1, GPLD1, RP5-994D16.11, SPINK9, SCLY, CYB5R5, PGM5P2, PLPP2, TYRO3, FAM221A, TOGARAM2, RP11-307A17.2,
GSTO2, KLRD1, ZBTB8B, HERC2P8, XRCC2, METTL8, CHST6, RAD54L2, GCNT3, RPS6KA5, LCLAT1, SCRG1, SLC9A4, HERC2P5, SAG, CFAP69, CA5A, RHD, GYG2P1, CFAP92, PKD1L2, ADAM32, ZC3H8, ASB3, MYLK3,
GDPGP1, PLA2R1, CCDC169, ATP10B, ZNF829, TMEM212, HNRNPA1P54, SLC24A2, ZNF493, C4orf36, CCDC122, ZBTB8A, MAB21L3, CDKL5, LRRC74B, WTIP, TRIM41, RP11-749H20.3, HYKK, FANCD2, POTEC, ZNF774, FRK, SLC35D4, PGBD4,
TCF23, CRPPA, RP11-154D6.2, WFDC1, ZNF850, XPNPEP3, NPFFR1, TTLL5, FGF13, RPAP2, TRIM72, KCNJ6, MGA, CFAP221, AC073065.3, GSDMB, ZNF121, COG8, GNRHR2, NANOG, GALR1, OPRD1, PDZD7, ADGRF1, CNOT7,
NOPCHAP1, MYO15A, GEMIN6, SPP2, NEK5, CYP46A1, FBXO15, TMEM78, EFCAB11, HTN1, SULT1B1, RASEF, EML6, SLC35A3, AARD, TSPAN10, AFG2A, MS4A2, SPIRE2, USP8, ZNF835, CHST12, ZNF280B, SACK1F, ZNF527,
EFCAB12, GJD2, REXO1L1P, CEP41, TBC1D8B, AC156455.2, C2CD3, CATSPERG, SEC14L6, NMD3, BTBD9, ABCC9, CLDN4, KIAA1328, ADAMTSL3, ZNF665, TRAPPC3L, WDPCP, TRMT9B, DENND2C, RNFT2, CTD-2521M24.4, ANKRD30B, ALG14, FAM107A,
NAALADL2, CFAP107, GABPB2, ETFBKMT, SPATA17, MANSC1, TRIM73, AP002962.1, GRAMD4P3, GANC, RP11-583F2.1, PDE4C, RBM22P2, ZNF546, SLC3A1, MARVELD2, PLAG1, PUS7L, AC008132.13, ZBTB25, CFAP74, ZNF562, Z97634.3, IRAK1BP1, RP11-358L22.2,
KIF6, RP11-628J14.1, MIPOL1, RP11-93O17.2, ERBB3, TRIML2, METTL21A, EXPH5, GRM6, TMPRSS4, DNASE1, IYD, H2BC26, LIPH, ADGRD2, SFXN2, CFAP54, ELAPOR1, ONECUT3, C2orf81, ZNF66, SLC13A5, RP11-38O23.4, SLC27A5, MRPS17P1,
PRSS27, MEIOC, GUSBP3, RP11-229P13.2, FAM153B, ZNF8, CPEB1, RAD51D, RIC8B, AC008565.1, MINAR2, EYA1, ZNF426, AC006509.7, SERPINA10, ZNF321P, ZNF383, CYP1A2, DCD, ZSCAN30, SCYL3, LMOD3, CFAP97D1, TRPM6, GLB1L3,
MYO3B, SKINT1L, SIX3, YAF2, ZC3H11D, ZNF585B, EFCAB5, MARCKSL1P2, ZNF37BP, CCNB3P1, TMEM213, WDR43, EYS, ZNF793, GTF2IP7, COL8A1, TMEM116, PPP1R13L, COL28A1, HEPACAM, ZNF397, AC009060.1, CYP4F8, EFHC1, OR9Q1,
ARHGEF26, KCNV1, FUT2, AKR1B15, CDH19, CNKSR3, NEUROD1, KIAA2012, RIMS2, KCNE4, CNDP1, WDR31, FLVCR1, C8orf34, ZNF268, RP11-10O17.1, DPP6, KCNB1, RP11-124L9.2, WDR93, AC008914.1, FAM241A, DEPDC4, PDE11A, MOGAT3,
BDH1, RP11-324H7.1, ZDHHC15, SHOX, PLD5, PPIAL4G, SLC2A11, LRRC2, MARVELD3, POLN, SRGAP1, GSG1, AC004386.4, ACSBG1, ATAD3C, EFCAB3, CA5B, DNAH2, NEDD4, ARHGAP28, GOLGA2P5, SPTLC3, FUT1, CLDN11, SLC4A1
